Organism: Mus musculus
Source: Alliance of Genome Resources disease annotations
Evidence codes: IEA electronic annotation

Associated genes (2):
- Ercc6 (excision repair cross-complementing rodent repair deficiency, complementation group 6): implicated via orthology, IEA based on ERCC6 (Hsa)
- Ercc4 (excision repair cross-complementing rodent repair deficiency, complementation group 4): implicated via orthology, IEA based on ERCC4 (Hsa)

Disease: polyneuropathy due to drug
Identifier: DOID:14184
Parent terms: is a inflammatory and toxic neuropathy
